ODAD2 (Homo sapiens): relations recorded in curated interaction databases

ODAD2 interacts with B4GALT2 (BioGRID) [PMID 33961781]; C9orf163 (BioGRID) [PMID 33961781]; CIAO2A (BioGRID) [PMID 33961781]; D2HGDH (BioGRID) [PMID 33961781]; EEF1AKMT3 (BioGRID) [PMID 33961781]; FBXL4 (BioGRID) [PMID 33961781]; FEM1B (BioGRID) [PMID 33961781]; GPR45 (BioGRID) [PMID 33961781]; HSP90B1 (IntAct/BioGRID) [PMID 30021884]; INF2 (BioGRID) [PMID 33961781]; KCNE3 (BioGRID) [PMID 33961781]; MIF (BioGRID) [PMID 35271311]; NPAS1 (BioGRID) [PMID 33961781]; NR4A2 (IntAct/BioGRID) [PMID 32296183]; OMA1 (BioGRID) [PMID 33961781]; PLEKHG7 (BioGRID) [PMID 33961781]; PSG11 (BioGRID) [PMID 33961781]; RFXANK (BioGRID) [PMID 33961781]; SF3B3 (BioGRID) [PMID 33961781]; UBXN6 (BioGRID) [PMID 33961781].
ODAD2 is in a complex with CLXN (IntAct) [PMID 14681455, 25192045, 35006274]; ODAD1 (IntAct) [PMID 14681455, 25192045, 35006274]; ODAD3 (IntAct) [PMID 14681455, 25192045, 35006274]; ODAD4 (IntAct) [PMID 14681455, 25192045, 35006274].